Respiratory Insufficiency
Homo sapiens, Comparative Toxicogenomics Database

Identifier: MESH:D012131

Marker or mechanism genes (12):
- CACNA1S (calcium voltage-gated channel subunit alpha1 S): PMID 19822448
- MAPT (microtubule associated protein tau): PMID 14595660
- IFT80 (intraflagellar transport 80): PMID 17468754
- IGF1R (insulin like growth factor 1 receptor): PMID 20620343
- TBCD (tubulin folding cofactor D): PMID 27666374
- MGME1 (mitochondrial genome maintenance exonuclease 1): PMID 23313956
- SLC23A1 (solute carrier family 23 member 1): PMID 11984597
- ABO (ABO, alpha 1-3-N-acetylgalactosaminyltransferase and alpha 1-3-galactosyltransferase): PMID 32558485
- FBLN5 (fibulin 5): PMID 12189163
- OPRM1 (opioid receptor mu 1): PMID 27192616
- LZTFL1 (leucine zipper transcription factor like 1): PMID 32558485
- MECP2 (methyl-CpG binding protein 2): PMID 19559301

Therapeutic target genes (3):
- TRH (thyrotropin releasing hormone): PMID 1305443, 1833029
- PDYN (prodynorphin): PMID 6662192
- PLAT (plasminogen activator, tissue type): PMID 25331496
